# Positive Regulation of Microtubule Polymerization or Depolymerization (GO:0031112)

Organism: Homo sapiens
Source: Enrichr library GO Biological Process 2026
Set type: genes annotated to a Gene Ontology biological process
Resource: http://www.geneontology.org/

Genes (26):
AKAP9, ANKRD53, ARL2, AURKB, CAV3, CDK5R1, CDK5RAP2, CLASP1, CLIP1, DCTN1, DRG1, FES, KATNB1, MAPRE1, MAPT, NAV3, NUMA1, OCLN, PSRC1, RPS3, SKA1, SLAIN1, SLAIN2, STMN2, TOGARAM1,
TRPV4
